Organism: Rattus norvegicus
Source: Gene Ontology annotations
Aspect: biological process
Evidence codes: IEA electronic annotation; ISO sequence orthology

Genes annotated directly (1):
- Sema3c (semaphorin 3C): involved in, IEA; ISO

GO term: cardiac endothelial to mesenchymal transition
A transition where a cardiac endothelial cell loses apical/basolateral polarity, severs intercellular adhesive junctions, degrades basement membrane components and becomes a migratory mesenchymal cell. Endocardial cells (specialized endothelial cells that line the heart) undergo EndMT, and give rise to mesenchymal cells necessary for proper heart development. EndMT, specifically generates valve progenitor cells that give rise to the mitral and tricuspid valves. EndMT also contributes to endocardial cushion formation, as well as to generation of cardiac fibroblasts and smooth muscle cells, but not cardiac myocytes.
Identifier: GO:0140074
Synonyms: EndMT; EndoMT
Parent terms: is a mesenchymal cell differentiation
